TG(20:3(5Z,8Z,11Z)/18:4(6Z,9Z,12Z,15Z)/22:6(4Z,7Z,10Z,13Z,16Z,19Z))
Homo sapiens, Harmonizome dataset HMDB Metabolites of Enzymes

Link: http://www.hmdb.ca/metabolites/HMDB51317
Set type: metabolite
Association: protein-metabolite associations by manual literature curation
Measurement: association by literature curation

Genes (34):
- MOGAT3 (monoacylglycerol O-acyltransferase 3)
- MOGAT2 (monoacylglycerol O-acyltransferase 2)
- CES1 (carboxylesterase 1)
- PNLIP (pancreatic lipase)
- P4HB (prolyl 4-hydroxylase subunit beta)
- MTTP (microsomal triglyceride transfer protein)
- CEL (carboxyl ester lipase)
- LIPG (lipase G, endothelial type)
- MGLL (monoglyceride lipase)
- APOE (apolipoprotein E)
- APOA4 (apolipoprotein A4)
- LIPC (lipase C, hepatic type)
- APOC3 (apolipoprotein C3)
- CETP (cholesteryl ester transfer protein)
- APOA1 (apolipoprotein A1)
- CD36 (CD36 molecule (CD36 blood group))
- LIPE (lipase E, hormone sensitive type)
- CPT1A (carnitine palmitoyltransferase 1A)
- SLC27A1 (solute carrier family 27 member 1)
- PNPLA3 (patatin like domain 3, 1-acylglycerol-3-phosphate O-acyltransferase)
- CPT2 (carnitine palmitoyltransferase 2)
- LPL (lipoprotein lipase)
- APOA5 (apolipoprotein A5)
- PNLIPRP2 (pancreatic lipase related protein 2 (gene/pseudogene))
- APOB (apolipoprotein B)
- LIPA (lipase A, lysosomal acid type)
- LIPF (lipase F, gastric type)
- PNLIPRP1 (pancreatic lipase related protein 1)
- PNPLA4 (patatin like domain 4, phospholipase and triacylglycerol lipase)
- CPT1B (carnitine palmitoyltransferase 1B)
- MOGAT1 (monoacylglycerol O-acyltransferase 1)
- DGAT1 (diacylglycerol O-acyltransferase 1)
- DGAT2 (diacylglycerol O-acyltransferase 2)
- PLB1 (phospholipase B1)
